mifepristone
Homo sapiens, Harmonizome dataset GeneRIF Biological Term Annotations

Set type: biological term
Association: gene-biological term associations from literature-supported statements describing functions of genes
Measurement: association by literature curation

Genes (11):
AQP1, BRCA1, ERCC1, GSTM1, HLA-E, HLA-F, HLA-G, MLH1, NOS2, NR3C1, RB1
